GO0006397 mrna processing
Mus musculus, miEAA, miRWalk GO mature

microRNAs (36):
- mmu-let-7b-5p
- mmu-miR-124-3p
- mmu-miR-133b-3p
- mmu-miR-136-5p
- mmu-miR-149-5p
- mmu-miR-155-5p
- mmu-miR-15a-5p
- mmu-miR-17-5p
- mmu-miR-181a-5p
- mmu-miR-181b-5p
- mmu-miR-190a-5p
- mmu-miR-19b-3p
- mmu-miR-216a-5p
- mmu-miR-223-3p
- mmu-miR-23a-3p
- mmu-miR-23b-3p
- mmu-miR-24-3p
- mmu-miR-26a-5p
- mmu-mir-28a
- mmu-miR-28a-5p
- mmu-miR-297a-5p
- mmu-miR-301b-3p
- mmu-miR-30b-5p
- mmu-miR-30e-5p
- mmu-miR-324-3p
- mmu-miR-340-5p
- mmu-miR-34b-5p
- mmu-miR-362-5p
- mmu-miR-425-5p
- mmu-mir-451a
- mmu-mir-505
- mmu-miR-505-3p
- mmu-miR-541-5p
- mmu-miR-758-3p
- mmu-miR-7b-5p
- mmu-miR-9-5p
